Disease: congenital myopathy 4B
Species: Rattus norvegicus
Database: Alliance of Genome Resources disease annotations
Description: A congenital myopathy that is characterized by the onset of muscle weakness in infancy or early childhood and that has material basis in homozygous or compound heterozygous mutation in the alpha-tropomyosin-3 gene (TPM3) on chromosome 1q21.
Identifier: DOID:0110926
Synonyms: autosomal recessive congenital myopathy 4B; cap myopathy, TPM3-related; CMYO4B; CMYP4B; NEM1; nemaline myopathy 1
Parent terms: is a autosomal recessive disease; is a congenital myopathy; is a nemaline myopathy
Evidence codes: IEA electronic annotation

Associated genes (1):
- Tpm3 (tropomyosin 3): implicated via orthology, IEA based on TPM3 (Hsa)
